Organism: Drosophila melanogaster
Source: FlyEnrichr library GO Biological Process 2018
Set type: genes annotated to a Gene Ontology biological process

Genes (36):
- Gos28 (Golgi SNARE, 28 kDa)
- btsz (bitesize)
- Snap29 (Synaptosomal-associated protein 29kDa)
- Snap25 (Synaptosomal-associated protein 25kDa)
- Syx6 (Syntaxin 6)
- Uvrag (UV-resistance associated gene)
- Vamp7 (Vesicle-associated membrane protein 7)
- Rab8 (Rab8)
- Syx16 (Syntaxin 16)
- Vti1b (Vesicle transport through interaction with t-SNAREs 1b)
- Syx4 (Syntaxin 4)
- Rab5 (Rab5)
- Syt7 (Synaptotagmin 7)
- Tusp (tusp)
- Vti1a (Vesicle transport through interaction with t-SNAREs 1a)
- Syx13 (Syntaxin 13)
- Snap24 (Synaptosomal-associated protein 24kDa)
- Syt14 (Synaptotagmin 14)
- nSyb (neuronal Synaptobrevin)
- Rbsn-5 (Rabenosyn-5)
- Syx8 (Syntaxin 8)
- Sec22 (Secretory 22)
- Syx1A (Syntaxin 1A)
- Vps45 (Vacuolar protein sorting 45)
- Syt1 (Synaptotagmin 1)
- Syt4 (Synaptotagmin 4)
- Syx17 (Syntaxin 17)
- Sytbeta (Synaptotagmin beta)
- Vps16B (Vacuolar protein sorting 16B)
- Rab11 (Rab11)
- Membrin (membrin)
- CG15399 (uncharacterized protein)
- Sytalpha (Synaptotagmin alpha)
- Rab7 (Rab7)
- Syx5 (Syntaxin 5)
- Syx7 (Syntaxin 7)

Gene set: vesicle fusion (GO:0006906)
